sucrose catabolic process
Candidozyma auris, Gene Ontology annotations

The chemical reactions and pathways resulting in the breakdown of sucrose, the disaccharide fructofuranosyl-glucopyranoside.

Identifier: GO:0005987
Synonyms: sucrose breakdown; sucrose catabolism; sucrose degradation
Parent terms: is a sucrose metabolic process; is a disaccharide catabolic process
Aspect: biological process
Evidence codes: IEA electronic annotation

Genes annotated directly (1):
- B9J08_004534: acts upstream of or within, IEA
